Set: Trichofolliculoma
Species: Homo sapiens
Database: Enrichr library Rare Diseases AutoRIF Gene Lists
Set type: genes associated with a disease
Resource: https://amp.pharm.mssm.edu/geneshot/

Genes (29):
APC, BMP4, CD34, CD44, CTNNB1, EPCAM, GATA3, GSK3B, ID1, ID2, ID3, KIN, KRT1, KRT20, LAT, LHX2, MKI67, MSH2, MSX2, NES, PDCD4, PRKAR1A, PTEN, PYGO2, SACS,
SHH, TF, TIMP3, TPM1
